Organism: Sus scrofa
Source: Gene Ontology annotations
Aspect: biological process
Evidence codes: IEA electronic annotation

Genes annotated directly (1):
- DKK1 (dickkopf WNT signaling pathway inhibitor 1): involved in, IEA

GO term: negative regulation of Wnt-Frizzled-LRP5/6 complex assembly
Any process that stops, prevents or reduces the frequency, rate or extent of Wnt-Frizzled-LRP5/6 complex assembly.
Identifier: GO:1904723
Synonyms: down regulation of Frizzled-LRP5/6 complex assembly; down regulation of Wnt-FZD-LRP5/6 trimeric complex assembly; down regulation of Wnt-FZD-LRP5/6 trimeric complex formation; down-regulation of Frizzled-LRP5/6 complex assembly; down-regulation of Wnt-FZD-LRP5/6 trimeric complex assembly; down-regulation of Wnt-FZD-LRP5/6 trimeric complex formation
Parent terms: is a negative regulation of protein-containing complex assembly; is a regulation of Wnt-Frizzled-LRP5/6 complex assembly
Regulates: negatively regulates Wnt-Frizzled-LRP5/6 complex assembly
